Relations of Homo sapiens MFRP in MSigDB transcription factor motif sets, through Pathway Commons

MFRP has its expression controlled by PITX2; REPIN1.